# NCI-H2803

Organism: Homo sapiens
Source: Harmonizome dataset Klijn et al., Nat. Biotechnol., 2015 Cell Line Gene Mutation Profiles
Set type: cell line
Association: gene-cell line associations by mutation of gene in cell line
Measurement: single nucleotide polymorphism by microarray

cell line derived from lung (Klijn et al., Nat. Biotechnol., 2015)

Genes (77):
ABHD13 ACCS AGRN ANO5 ATRIP CDADC1 CDH24 CEP128 CHRNE COL6A1 CTTN DHX30 DHX38 DIP2A EIF3A ERCC8 GNAL GON4L HOXC6 HSP90B1 INPP5E INSR ITIH3 KIAA0586 KIF7
KIFC2 KRT13 KRT75 L3MBTL2 LAMA1 LRRC36 MAN2C1 MARK4 MBOAT7 MCFD2 MDN1 MED14 MRM1 MSTO1 NALF1 NFRKB NME1-NME2 NME2 NUDT16 OBSCN PAN2 PHF2 PI4K2A PPP1R37 PPT1
PRKD3 PRR12 RBL1 RBL2 REST RETREG1 RING1 RPA1 RPP14 RPP21 SACK1D SAMD9 SH3TC2 SMC6 TCHH TEDC2 TENM2 TMEM238 TNFRSF21 TRDMT1 TRIM39-RPP21 TTC7A UAP1L1 ULK2 UMPS
USP16 VKORC1L1
